# opa (odd paired)

Organism: Drosophila melanogaster
Source: ChIP-Atlas target genes
Method: ChIP-seq peaks within 1 kb of the transcription start site, averaged over public experiments; at most 1,000 genes are listed

Genes ranked by mean peak score (1000):
Taf1, CG32037, Corin, CG1598, sick, CG18063, CG12679, sad, sgg, Nost, imd, Dp1, Naa20A, MKP-4, Dll, Tis11, wap, Usp2, Ran, Gnpnat, asrij, YME1L, ASPP, PIG-B, CG32263,
Hacl, CG34224, CG13217, CG13216, CG8003, CG32066, CG9168, Dhc62B, ORMDL, MED1, tup, CG13384, Fili, Nelf-A, CG3337, Pex19, wb, Psc, mbc, Nup98-96, yps, drongo, Nek2, NKAIN, ph-p,
vimar, CG30156, CG17002, eIF2gamma, Su(var)3-9, Set, ORY, Pino, Lrt, stet, Cyp4d20, Dd, CG1486, CG6244, nAChRalpha1, Ucp4C, Ucp4B, magu, Nrt, CG32249, CG32248, CG43131, CG9467, CG8526, RasGAP1,
put, His4r, sws, CG12206, halo, CG18132, CycT, Toll-6, dally, CG32982, CG9328, Tollo, CG14478, Psn, Las, CG5262, mys, fs(1)h, p47, gprs, Alk, Mst84Db, Mst84Da, wntD, MFS10,
CG32638, CG15717, Mabi, mid, Qsox1, CG4676, chrb, orion, vvl, Sec23, MTA1-like, CG43188, Dyrk2, inaD, rasp, fz3, Lsm12a, Chrac-16, aop, bi, CG42724, CG10286, Rep, Oseg6, Indy,
CG43317, Arpc3A, dan, alpha-Man-IIb, Sgsh, OdsH, msl-1, CG10336, ND-20L, hoip, Pka-C1, CG9663, CG12863, Ero1L, nvy, CG32767, Urod, Smyd4-1, fax, stan, sll, hydra, spg, Apc, RpS28a,
Mgat2, Axn, Pgant9, Cyp6d5, shn, GalT1, E(spl)malpha-BFM, Ncoa6, pdm2, cnn, Golgin97, Vsx2, grn, Rga, Atu, S, wake, Hr39, CG31626, Jupiter, CG14710, Ih, gsb-n, ast, CG12093,
Atg2, CG12986, run, tna, sli, ptc, Naa30B, CG3999, Zn72D, Taf4, borr, CG31223, Adss, hll, MED8, CG8929, siz, CG43072, pico, CG11131, nAChRalpha5, pio, CG4681, fal, CG8149,
CG15480, B-H2, heix, CG17328, zfh1, pod1, C3G, bc10, CG2924, aust, Tet, Ama, ac, CG44838, Doc1, clu, CG8441, HmgZ, pic, CG7966, CG32532, Cen, CG2617, sina, mts,
Rack1, Pif2, CG2162, CG3434, mars, salr, Nf-YB, CG10462, CG15456, Egfr, Tsp42Ea, CG30159, CG1544, CG6398, CG18744, velo, Sbds, His3.3A, CG14036, Unc-115a, skl, aux, CG31516, mira, CG17343,
skd, Pdss2, Rm62, flz, tara, pbl, ey, brat, Cys, CG8066, CG10254, CG10252, B4, CG7011, gish, Ptx1, RhoGAP71E, CG43799, Kaz-m1, udd, Cul4, dar1, C15, MEP-1, Rsf1,
REPTOR-BP, pdgy, Prx4, Nacalpha, CG10600, mnb, CG6788, kis, hrg, MFS14, oc, Agpat4, Inx2, CG11601, SKIP, Lim1, CG17097, Cp190, CG4338, otp, Sulf1, dome, Ubqn, Cbl, SNCF,
CG14111, lab, pirk, ClpX, Sirt2, CG4360, insb, CG1142, mRpL10, CG15771, CG15258, dock, CG3862, sta, CG11629, D2hgdh, CG31955, CG2818, so, tant, SoxN, Jon65Ai, p130CAS, cag, CG12942,
psq, HnRNP-K, brwl, hry, shg, cpa, SP1029, RhoGEF3, tll, stwl, CG3919, Gycalpha99B, CG7582, dimm, Acsx4, msi, dom, CG30394, tin, lola, Nup50, Asap, CG15646, link, erm,
CG6209, CG13337, Ugt302C1, CG31275, unc-45, CG11035, tey, pst, Sec63, CG9917, CG32579, rhea, Ufd1, NaPi-III, CG2519, ftz, chic, Der-1, CG9837, Pits, exex, DIP-epsilon, CG13982, al, CG4293,
fln, eRF3, SC35, Nca, CG7646, chn, mib1, CG7252, MESR3, brk, capt, ttk, E(spl)m7-HLH, CG17377, Daao2, Ac78C, Or42a, Cln7, CG16953, CG9705, mus302, cad, CG14573, CG14568, Galphai,
CG42534, pros, tilB, CG14615, egr, IFT46, CG43736, Bicra, l(3)neo38, gcl, CG14767, Phm, CG30178, CG7120, Elp6, Dic1, Rift, vg, Ref2, ctrip, Fim, CG5445, H15, B-H1, dib,
PyK, omd, flfl, CG7656, not, bora, nsl1, c(3)G, Acyp2, l(3)05822, Dlc90F, CG4497, sas, stau, 5-HT2A, CG6565, Bdp1, CG30195, CG13409, grh, klg, CG45045, CG34446, CG34445, Mlc2,
Rfx, Fbxl7, mRpS16, cg, COX7AL2, Svil, CG12054, lig, CG17977, rin, Unc50, CG8043, CG11755, CG9171, VhaM9.7-b, COX8, N, opa, tsh, eas, Tcs4, CG43192, CG14246, CG14245, sty,
CG14626, Su(Tpl), Prp3, Mi-2, gpp, Dmtn, jub, Esp, btsz, CG34409, Dscam1, g, ph-d, Pvf3, dpn, Inos, CG5002, CG7255, Dr, sala, ImpL2, CG46460, CG11085, CG17712, CG17648,
PAN3, CG32486, E(spl)mdelta-HLH, CG43116, GEFmeso, odd, CG32425, l(2)34Fd, Rab14, Idh, smal, CG30389, Klp64D, Cyt-c1, unc-5, ppk8, bun, caup, Uch-L5, Ppcs, Jarid2, CG18540, BTBD9, Atg8a, Arp6,
pes, Mhcl, Akt, Itgbn, CG42238, larp, CG43355, Orai, oaf, Slh, Gnpat, CG5112, ND-49, Fen1, Dek, CG33229, CG42240, zf30C, Frl, CG13484, spi, Abcd3, Ubr1, Rcc1, c12.2,
c12.1, how, cic, kuz, CG14441, CG14440, RpL41, NaCP60E, CG14450, CG11367, Kdm5, unc-4, CNT1, mEFTu1, Dad, CG15570, trh, kcc, bowl, tun, CG8249, Art9, CG13287, CG9643, CG3165,
lncRNA:CR43337, shot, Ppa, Drat, RpS29, CG17698, mei-P26, l(3)psg2, sdk, lin-28, mub, CG32266, Osi3, Maf1, phyl, dnc, Prosalpha4T1, CG3939, tal-AA, tal-3A, tal-2A, tal-1A, Cpr, jumu, Sema5c,
CG15059, TMEM216, Cks85A, CG30089, CG45263, Mical, CG3909, RhoGAPp190, ago, CG3847, jvl, eff, CG34305, CG14642, wech, Gmap, Nhe2, CG46307, mip120, CG9436, CCKLR-17D3, ap, ergic53, l(1)sc, inc,
mam, Ent2, Trmt6, CG42340, CG3918, rpk, Gyc32E, Gsc, Elp1, Csk, prd, lilli, NTPase, disco, CG7856, Eip63E, CG43759, Mms19, Kat60, Ilp3, Hph, stx, ras, sigmar, l(2)dtl,
CG12229, dlp, RecQ5, Galphao, CG12895, cbt, Kah, slv, neur, px, Spn28Dc, X11L, sofe, CG2186, cold, Ipk2, l(3)73Ah, CG32163, ed, PAN2, AIMP1, Notum, Slbp, Rpn2, Socs36E,
vig, PolA2, CG31064, mirr, CG10428, sd, beta-Spec, IntS2, CG15628, zen, CG33262, twi, Rab21, Coa7, Rab10, CG17068, Sf3b3, nmo, Pop4, CG7227, CG46433, CG42662, BomT1, Mpcp2, CG43246,
E(Pc), rgr, Vsx1, Lnpk, CG33725, CG5902, CG13603, SmD3, Oda, tld, Pgant1, bnl, Tlk, RpL30, Amun, slmo, IPIP, CG34179, rt, IntS6, Rtel1, Nup93-1, UQCR-Q, CG34250, Eh,
kmr, CG3036, Dfd, pHCl-2, Galt, Sec61alpha, Daxx, CG11986, eIF3b, Patronin, pzg, CG12974, ttm50, Lgr3, CG2712, Rtnl1, wde, CG42851, CG15739, BORCS5, Meltrin, insv, Elba2, CG31710, bin3,
CycE, Usp16-45, CG44038, nkd, fd102C, Baldspot, Ack-like, CG12702, CG4199, Src64B, hkb, robo2, Pep, fl(2)d, CG13339, RpL22, CG3788, Nulp1, CG32755, Hip14, PolD1, CG14434, KP78b, KP78a, IleRS,
Hem, CG5346, Fife, Clic, CG30015, CG6847, pyd, Inx3, CG11362, CG18507, CG4116, jing, CG1529, CG8635, Xrp1, Eip75B, wda, apt, Pex11c, Tom7, CG8229, CG33199, CG14691, RpL7, Ripalpha,
wls, jigr1, Adck5, Ypel, Prp8, CG13177, Peritrophin-A, CG7156, 14-3-3epsilon, Drice, Usp10, Hsc70-4, CG12708, CG12496, NimC4, loaf, btd, sut1, CG6051, srp, eEF1alpha1, Su(z)2, Csp, CG11523, CG18766,
mRpS17, Nop60B, nemy, CG14506, CG9875, CG3500, Men, Moca-cyp, Gfat2, Sin1, CG33144, CG17385, bocks, CG8312, Rala, Acer, homer, Liprin-alpha, Dp, Lac, Ccm3, CG6136, SoYb, Ndf, CG31875,
CG7884, smash, Optix, Gclm, CG17625, AstC, SamDC, Rnb, CG13921, repo, Ir68a, His4:CG33909, His4:CG33905, His4:CG33903, His4:CG33901, His4:CG33889, His4:CG33887, His4:CG33885, His4:CG33883, His4:CG31611, His3:CG33866, His3:CG33863, His3:CG33860, His3:CG33857, His3:CG33854,
His3:CG33851, His3:CG33848, His3:CG33845, His3:CG33842, His3:CG33839, His3:CG33836, His3:CG33833, His3:CG33830, His3:CG33827, His3:CG33824, His3:CG33821, His3:CG33818, His3:CG33815, His3:CG33812, His3:CG33809, His3:CG33806, His3:CG33803, His3:CG31613, His2B:CG33904, His2B:CG33898, His2B:CG33896, His2B:CG33894, His2B:CG33892, His2B:CG33890, His2B:CG33868,
Capr, tzn, Spc105R, eIF1, RpL28, CNBP, CG9849, CG17294, CG13390, ro, T48, CrebB, spict, spaw, hubl, CG5776, baz, drl, CG9281, CG15601, Vhl, CG9067, trbl, rib, sqd,
CG17650, Hydr2, svp, RpS5a, Chchd2, Gba1b, dysf, Dpit47, Adf1, Xrcc2, Pgant7, ball, Uba2, His2Av, Cds, pyx, gcm2, Ddr, CG33170, CG33169, byn, CG5885, CG4598, Arp2, toc,
Mccc1, CG6695, CG31125, Acf, Men-b, CG1354, zfh2, Fas3, Delta, Psa, sens-2, salm, pll, TfIIA-L, CG31522, mura, TfIIFalpha, CG1024, CG10479, anne, Pdk1, CG2224, CDase, glec, Pde8,
Ythdc1, CG12010, Diap1, RnpS1, spo, CG13454, Nepl17, plx, Rab23, Ip6k, ewg, l(1)G0320, RpS28b, CG17032, Dh44, CG33233, Ssl1, Chro, Rtca, Muc11A, Gyc76C, CG42637, Mco1, PRAS40, Mob2
